# PMC2774738__F3

Organism: Homo sapiens
Source: Harmonizome dataset PFOCR Pathway Figure Associations 2024
Set type: pathway
Association: protein-pathway associations extracted from figures in published literature
Measurement: association by literature curation

Specification of cell fate in the mammalian cochlea (Pathway Figure Optical Character Recognition, )

Genes (20):
- LFNG (LFNG O-fucosylpeptide 3-beta-N-acetylglucosaminyltransferase)
- HEY1 (hes related family bHLH transcription factor with YRPW motif 1)
- JAG2 (jagged canonical Notch ligand 2)
- HEY2 (hes related family bHLH transcription factor with YRPW motif 2)
- BMP4 (bone morphogenetic protein 4)
- SHH (sonic hedgehog signaling molecule)
- HES1 (hes family bHLH transcription factor 1)
- FGFR1 (fibroblast growth factor receptor 1)
- ID1 (inhibitor of DNA binding 1)
- GLI3 (GLI family zinc finger 3)
- ATOH1 (atonal bHLH transcription factor 1)
- FGFR3 (fibroblast growth factor receptor 3)
- SOX2 (SRY-box transcription factor 2)
- EYA1 (EYA transcriptional coactivator and phosphatase 1)
- ID2 (inhibitor of DNA binding 2)
- FGF20 (fibroblast growth factor 20)
- HES5 (hes family bHLH transcription factor 5)
- FGF8 (fibroblast growth factor 8)
- ID3 (inhibitor of DNA binding 3)
- JAG1 (jagged canonical Notch ligand 1)

Study: PMC2774738
Link: https://pfocr.wikipathways.org/figures/PMC2774738__F3.html
